# Dilated cardiomyopathy

Organism: Homo sapiens
Source: Enrichr library Rare Diseases GeneRIF Gene Lists
Set type: genes associated with a disease
Resource: https://www.ncbi.nlm.nih.gov/gene/about-generif

Genes (159):
ABCC9, ACE, ACE2, ACTC1, ACTN2, ADIPOQ, ADRA1D, ADRA2C, ADRB1, ADRB2, AGT, AGTR1, ALMS1, ANKRD1, ANKRD2, BAG3, BCL2, CALR, CAMK2D, CASZ1, CAV3, CCL2, CCN2, CD34, CHGA,
CHKB, CHRM2, CKM, CRP, CRYAB, CSRP3, CTLA4, CTSL, CX3CR1, CXADR, DES, DMD, DNAJC19, DOLK, DSC2, DSG2, DSP, EDN1, EDNRA, EGFR, EMD, EYA4, FABP3, FAS, FBXO32,
FKRP, FKTN, FLNC, GATA4, GJA1, GPX1, HDAC4, HLA-DQB1, HLA-DRB1, HLA-DRB4, HLA-G, HRC, HSPB6, HSPB7, IFNG, IL10, IL17A, IL18, IL1A, IL1B, IL1RN, IL2, IL23R, IL6, IL7,
ILK, ITGB1BP2, JPH2, KCNJ11, KCNQ1, LAMP2, LDB3, LEP, LEPR, LGALS3, LMNA, LRP1, LRRC10, LTA, MIR146A, MIR214, MMP1, MMP2, MMP3, MMP9, MTOR, MYBPC3, MYC, MYH6, MYH7,
MYL2, MYL3, MYOZ1, MYPN, NAMPT, NCAM1, NFKB1, NKX2-5, NOS3, NPPA, NPPB, PDCD1, PDLIM3, PEPD, PGM1, PKP2, PLN, PNPLA2, POMC, PPARGC1A, PRDM16, RBM20, RTN4, RYR2, SCN5A,
SGCD, SLC22A5, SLC6A2, SOD2, SPP1, STC1, STK4, SYNE1, TAFAZZIN, TBX20, TBX5, TCAP, TFAM, TFB1M, TFB2M, TGFB1, TIMP1, TIMP3, TJP1, TLR3, TMEM43, TNC, TNF, TNNC1, TNNI3,
TNNI3K, TNNT2, TP53, TPM1, TTN, VCL, VEGFA, XYLT1, ZBTB17
